Set: abnormal dna replication
Species: Mus musculus (genes given as human orthologs)
Database: Harmonizome dataset MPO Gene-Phenotype Associations
Description: any anomaly in the process whereby new strands of DNA are synthesized (Mammalian Phenotype Ontology, MP_0008057)
Link: http://www.informatics.jax.org/searches/Phat.cgi?id=MP:0008057
Set type: phenotype
Association: gene-phenotype associations from phenotyping studies of knockout mice
Measurement: association by various assays depending on phenotype

Genes (17):
- ATR (ATR checkpoint kinase)
- CDKN1A (cyclin dependent kinase inhibitor 1A)
- CUL4A (cullin 4A)
- DICER1 (dicer 1, ribonuclease III)
- FEN1 (flap structure-specific endonuclease 1)
- GABPA (GA binding protein transcription factor subunit alpha)
- LIG1 (DNA ligase 1)
- LMNA (lamin A/C)
- MCM8 (minichromosome maintenance 8 homologous recombination repair factor)
- MCM9 (minichromosome maintenance 9 homologous recombination repair factor)
- PAXIP1 (PAX interacting protein 1)
- PIKFYVE (phosphoinositide kinase, FYVE-type zinc finger containing)
- PURA (purine rich element binding protein A)
- REL (REL proto-oncogene, NF-kB subunit)
- RTEL1 (regulator of telomere elongation helicase 1)
- SIRT1 (sirtuin 1)
- TP53 (tumor protein p53)
